Organism: Xenopus laevis
Source: Gene Ontology annotations
Aspect: molecular function
Evidence codes: IEA electronic annotation

Genes annotated directly: enables, IEA (6):
- p2rx1.L
- p2rx2.L
- p2rx4.L
- p2rx5.L
- p2rx5.S
- p2rx7.L

Further genes annotated to more specific terms (16):
- gpr87.S (G protein-coupled receptor 87 S homeolog)
- p2ry1.L
- p2ry1.S
- p2ry11.L
- p2ry11.S
- p2ry12.L
- p2ry12.S
- p2ry13.L
- p2ry14.L
- p2ry14.S
- p2ry2.L
- p2ry2.S
- p2ry4.L (pyrimidinergic receptor P2Y, G-protein coupled, 4 L homeolog)
- p2ry6.L (pyrimidinergic receptor P2Y, G-protein coupled, 6 L homeolog)
- p2ry6.S (pyrimidinergic receptor P2Y, G-protein coupled, 6 S homeolog)
- p2ry8.S (P2Y receptor family member 8 S homeolog)

GO term: purinergic nucleotide receptor activity
Combining with a purine nucleotide and transmitting the signal from one side of the membrane to the other to initiate a change in cell activity.
Identifier: GO:0001614
Synonyms: purinoceptor; purinoreceptor
Parent terms: is a nucleotide receptor activity
Child terms with annotated genes: G protein-coupled purinergic nucleotide receptor activity (16)
